# Ketobemidone

Organism: Homo sapiens
Source: Harmonizome dataset DrugBank Drug Targets
Set type: drug
Association: protein-drug associations by manual literature curation
Measurement: association by literature curation

A piperidine that has formula C15H21NO2. (Chemical Entities of Biological Interest Ontology, CHEBI_6125)

Genes (12):
GRIN1, GRIN2A, GRIN2B, GRIN2C, GRIN2D, GRIN3A, GRIN3B, OPRD1, OPRK1, OPRM1, PTGS1, UGT1A9

Link: http://www.drugbank.ca/drugs/DB06738
